meiotic sister chromatid cohesion
Saccharomyces cerevisiae S288C, Gene Ontology annotations

The cell cycle process in which sister chromatids of a replicated chromosome are joined along the entire length of the chromosome during meiosis.

Identifier: GO:0051177
Parent terms: is a sister chromatid cohesion
Child terms with annotated genes: meiosis I sister chromatid cohesion (1); establishment of meiotic sister chromatid cohesion (7); maintenance of meiotic sister chromatid cohesion (3); meiotic sister chromatid cohesion, centromeric (6)
Aspect: biological process
Evidence codes: IBA biological aspect of ancestor; IMP mutant phenotype

Genes annotated directly (4):
- REC8 (Rec8p): involved in, IMP PMID:10412984
- RTS1 (protein phosphatase 2A regulatory subunit RTS1): involved in, IBA
- SMC3 (cohesin subunit SMC3): involved in, IMP PMID:10412984
- SPO13 (Spo13p): involved in, IMP PMID:15620644; IMP PMID:15620645

Further genes annotated to more specific terms (12):
BUB1, CHL4, CSM1, DSN1, ECO1, IML3, IRR1, MAD3, MAM1, SGO1, SMC1, TPD3
